Organism: Homo sapiens
Source: KEA3, STRING library
Content: functional partners from STRING

Associated proteins (476):
A1BG-AS1 AASDH ABL1 ABL2 ACADS ACADSB ACVR1 ACVR1B ACVR1C ACVR2A ACVR2B ACVRL1 ADAM12 ADAM15 ADD2 AFG3L2 AGAP1 AGAP2 AGK AIFM1 AIFM2 AIFM3 AKT1 AKT2 AKT3
ALK AMHR2 ANAPC2 ANK1 ANK2 ANKK1 ARAF ARHGAP22 ARHGEF17 ARRDC2 ASTN2 ATCAY ATF3 ATP13A2 ATP2B1 ATP5F1A AXL BCS1L BLK BMPR1A BMPR1B BMPR2 BMX BRAF BTK
CABP7 CACNA1A CACNA1B CACNA2D1 CACNA2D4 CACNB1 CACNB3 CACNG8 CAPN5 CAPN6 CASP3 CCNE2 CDC25B CDC27 CDC37 CDC42BPA CDC42BPB CDC42BPG CEBPD CEMIP2 CERK CERKL CERT1 CHD6 CHEK2
CHUK CIRBP CISH CIT CLN5 CLN6 CLN8 COX7B2 CSK CSPG4 CSRNP1 CTNNA1 CTNNB1 CTSZ DAB2IP DMPK DNAJC5 DPP10 DSG2 DSTYK DUSP1 DUSP12 DUSP16 DUSP5 DUSP6
DUSP7 DUSP8 DVL1 EGR3 EGR4 EHBP1L1 EPAS1 EPHA1 EPHA10 EPHA2 EPHA3 EPHA4 EPHA5 EPHA6 EPHA7 EPHA8 EPHB1 EPHB2 EPHB3 EPHB4 EPHB6 EPS8L2 ERGIC2 ERN1 ERN2
ERRFI1 EVA1B EXOC5 FAS FBXO24 FBXO42 FEN1 FER FES FGR FKBP5 FOS FOXS1 FRK FSCN3 FSTL3 FYN GADD45B GADD45G GAS2L1 GDF1 GINS3 GLI4 GMPPA GPC1
GPR37 GSE1 GSK3A GSK3B GTF3A GUCY1A1 GUCY1B1 HCK HIF3A HIPK3 HOMER3 HOXB3 HP1BP3 HPCAL1 HSP90AA1 HSP90AB1 HSP90B1 HSPA1A IDUA IER2 IGF1R IKBKB IKBKE IL15RA INSR
INSRR IRAK1 IRAK2 IRAK3 IRAK4 ITGA10 ITGA9 ITGAD ITGB5 ITK ITPKC ITPR3 JAK1 JAK2 JAK3 JMJD7 JUN JUNB JUP KCTD7 KHK KIF1C KIF4B KIFC2 KLHDC1
KLHDC10 KLHDC2 KLHDC9 KSR1 KSR2 LAMA3 LAMA5 LAMB1 LAMB2 LAMB4 LAMC2 LCK LEO1 LIMK1 LIMK2 LMTK1 LONP1 LPIN1 LPIN2 LPIN3 LRRK1 LRRK2 LRRN2 LTB LTK
LYN MAD1L1 MAFK MALRD1 MALT1 MAMDC4 MAP2K3 MAP2K4 MAP2K6 MAP2K7 MAP3K1 MAP3K10 MAP3K11 MAP3K13 MAP3K15 MAP3K20 MAP3K21 MAP3K3 MAP3K4 MAP3K5 MAP3K7 MAP3K9 MAP4K1 MAP4K2 MAP4K4
MAP4K5 MAPK1 MAPK11 MAPK12 MAPK13 MAPK15 MAPK6 MAPK7 MAPK8 MAPK8IP1 MAPK9 MATK MECOM MEGF6 MERTK MET MICALL2 MKNK2 MLKL MNMIP1 MOS MOSPD1 MOSPD3 MS4A8 MSANTD1
MST1R MT2A MTERF4 MUL1 MUSK MYD88 NBL1 NFKBIA NIBAN2 NMRK1 NMRK2 NOTCH4 NR4A3 NTRK1 NTRK2 NTRK3 OR5W2 OSBPL10 OSBPL11 OSBPL5 OSBPL8 OSBPL9 P4HTM PARK7 PASK
PBK PER1 PER2 PGAM5 PI4KA PITPNA PITPNB PITPNC1 PITPNM1 PITPNM2 PITPNM3 PKDCC PLA2G3 PLA2G4E PLAC8 PLCD1 PLEC PLEKHF1 PLEKHO2 PLIN4 POLE PPDPF PPM1F PPP3CA PPP3CB
PPP3CC PPP4R3A PRKAB2 PRKCI PRKCZ PRKN PRKRIP1 PTK6 PTK7 PTPRU PYROXD1 RAB25 RABEPK RABGAP1 RABGAP1L RAF1 RANGAP1 RASA1 RASA2 RASAL2 RASAL3 RASD1 RASSF1 RASSF5 RBM3
RFC2 RHBG RHOJ RIPK1 RIPK2 RIPK3 RIPK4 RNASEL RNF112 RNF123 RNF125 ROCK1 ROCK2 ROR1 ROR2 ROS1 RPL36A RPL36AL RPS6KA4 RRAD RRAS RREB1 SARM1 SBDS SBF1
SCARF2 SCGB3A1 SEC14L2 SERF1A SERF1B SGK1 SH3BP5L SLC10A6 SLC2A6 SLC67A1 SPG7 SPHK1 SPHK2 SQOR SRBD1 SRC SRMS SRPK1 SRPK2 SRPK3 SRRM2 SSH3 STK31 SYK SYNGAP1
SYNGR4 TAB1 TAC1 TBC1D2 TBC1D26 TBC1D28 TBC1D29P TBC1D3 TBC1D3B TBC1D3D TBC1D3F TBC1D3G TBC1D3H TBC1D3K TBC1D3L TBK1 TEC TENM1 TESK1 TESK2 TFDP1 TFDP3 TGFB1 TGFBR1 TGFBR2
TMEM106B TMEM237 TNF TNNI3K TP53 TPP1 TRAF2 TRAF7 TRAP1 TSC22D3 TXK TXN TXNIP TYK2 TYRO3 UBA2 UBAC1 UBE3C UCK1 UCK2 UCKL1 UCN UNC93B1 USP6 USP6NL
UTF1 UTP14A VAPA VAPB VEGFA WNK2 WNT10A WNT10B WNT5B WNT9B XRCC5 YES1 YME1L1 YWHAG ZAP70 ZBTB47 ZBTB7B ZDHHC1 ZNF205 ZNF316 ZNF608 ZNF622 ZNF653 ZNF768 ZNF816
ZNF865

Kinase: MAP3K6 (mitogen-activated protein kinase kinase kinase 6)
